Organism: Mus musculus
Source: miEAA, GO Annotations indirect mature

microRNAs (1):
mmu-miR-1894-5p

microRNA set: negative regulation of cell proliferation involved in mesonephros development (GO:2000607)
